Organism: Homo sapiens
Source: Enrichr library DepMap CRISPR GeneDependency CellLines 2023
Set type: genes whose CRISPR knockout reduces the fitness of a cancer cell line
Resource: https://depmap.org/

Genes (478):
COX5B, GTPBP8, RNF40, GET4, SCAF1, CAMLG, HARS2, TIMM17A, INHBE, PDCD6IP, NSMCE4A, MRPS15, TRMT6, NDUFAF4, SMARCA4, BOLA3, MRPL23, NDUFS1, MIPEP, C1QTNF4, MECR, COQ7, C9orf78, LARS2, ARID2,
NUP188, PALB2, LRRC37A2, AURKAIP1, NSMCE1, COIL, TXN2, CEP131, PRPF39, RTRAF, UQCR10, TUFM, ACAD9, YME1L1, ZC3H10, WDR26, NDUFS2, UFM1, CCDC12, PRORP, GTF3C6, RICTOR, GFM2, ZNF622, MRPS7,
TOMM70, LENG1, IRS4, COA3, WARS2, NDUFAF3, TMEM11, BTAF1, TRUB2, MTRF1L, TSEN34, MRPS27, SIGLEC11, CIRSR, AKIRIN1, RBSN, KDM8, ZDHHC8, MRPL50, MICOS10, MCTS1, CAND1, MYBL2, KIF14, REV3L,
ZFAT, TRMT61A, NFU1, POLR1G, CCDC51, SUCLA2, NDUFA6, ALX3, SPATA31A7, NDUFA9, FRG2C, PI4KB, TGFBRAP1, PSMG1, BLTP2, SLC25A5, CUL2, CCDC93, MAN1A2, MRPL58, TEDC1, ATP23, SETD1B, NIPBL, MLX,
ORC3, FASTKD5, DPH2, LIG1, HNRNPF, MRPL13, COA6, MED10, BRCA1, ATP5PF, CNN2, PRDM10, NDUFC1, TWNK, DRAP1, MRPS30, SSBP3, KATNB1, FLI1, CITED2, CFAP410, COX11, MRPS17, MPV17L2, DHX30,
CWC25, RMND1, BARD1, BAP1, ZFX, CEP152, MRPL42, COG2, ASH2L, MRPL12, YPEL1, MIB1, MRPS33, CDH11, PDSS2, EDC4, FAM50A, COX4I1, PSTK, RFC1, IGLON5, AIFM1, COA7, TSLIG3B, TEDC2,
SNRNP48, ZNF143, CASC3, PTTG1, DDI2, JTB, COX14, PARL, KLF16, TAF1D, PRDX2, IDH3A, MRPS18C, CTC1, RGP1, POLG2, MRPL24, NR2C2, MRPL47, CARS2, DDX28, MTG1, HAO2, TFB1M, UBE2G2,
HOXD13, MRE11, MRPL51, ABRAXAS1, ZFC3H1, PITRM1, PCNT, OST4, CEPT1, CTDNEP1, RAB6A, QRSL1, ATMIN, MRPS26, COXFA4, PIK3R4, ENO1, CTNNA1, SMPD4, RSPH9, CDIN1, PFDN4, SLC30A9, NR2C2AP, ARID1A,
HEXIM1, LDLR, VTI1B, PHF12, STAMBP, NARS2, PPA2, GLRX3, RASA4, MRPL18, LGALS9B, MCMBP, METTL17, FBLIM1, ADAT3, PCNP, SCNM1, TMCO6, BIRC6, GADD45GIP1, LRRC37B, MBTD1, NGRN, UBA5, VPS45,
DOLK, FKBP1A, NDUFB2, GRSF1, NRDC, TIPRL, PROCA1, DNLZ, WDR73, ATP5ME, ABHD17A, WAPL, NDUFB4, MIEF1, ATP5PO, TMSB10, PTCD1, RAB7A, SRRM2, MRPL1, NUP58, HECTD1, PRUNE1, COQ2, MDC1,
SSBP1, PYURF, TIMM8A, COG4, CEP85, RARS2, VEZT, IGF2BP1, MTO1, ADAT2, CRYGD, RANBP1, SLC25A51, BCS1L, NUBPL, MBTPS2, ATAD5, UQCRB, MRPL14, PIK3CA, SPAG9, MT2A, SLC25A38, WAC, AASDHPPT,
CEP55, ZNF593, CITED4, MTFMT, UFL1, STARD7, NDUFS7, H2AC7, TEKT4, KLHL11, ISCA1, PDCL, DCAF15, DDX1, TRAPPC13, CPAP, EHMT2, HIGD2A, VOPP1, TXNRD1, TRNAU1AP, DAZAP1, MED19, MRPL3, OR4C46,
TDP2, AARS2, DUXA, MTRFR, DROSHA, ERAL1, LIG3, PDE12, NDUFA1, VPS52, STN1, MRM2, ACSL3, TUBE1, NSUN4, RNF168, LUC7L2, RPUSD3, METTL1, CHTF8, HSD17B10, CNTNAP3, ZFAND5, MRM3, COX6C,
MTERF3, GPI, COQ5, H2BC3, MIMS1, SLIRP, NDUFAF7, TPRKB, KIFBP, DICER1, SCO1, CIT, CD2BP2, RPUSD4, MRPL22, TMEM242, SLC25A26, TEN1, DDX19A, MIX23, GATC, GPATCH1, MRPS9, HUS1, MTIF2,
ENDOG, NFE2L3, DPY30, NDUFA2, EMC4, MRPL54, ZNF511, PARS2, TRMT10C, SMARCC1, MRPL19, REXO2, IMMT, UQCC3, CCDC144A, OXSM, NDUFB11, BRCA2, NOA1, NAA35, MRPS31, ACTR5, MRPL20, NDUFB5, MRPL44,
ZNHIT1, DARS2, DNAJC19, TXNDC17, NDUFA13, H3C11, NDUFV1, GLRX5, RTN4IP1, MRPL15, MRPS25, ZFR, POLG, TEFM, ANKRD49, BRAT1, TAF13, SEC23A, YBEY, NDUFA10, INSR, EEFSEC, HCN2, AK2, THOC6,
UBE2V1, COX6B1, NDUFB8, MRPL2, TRIR, SEPSECS, MZT2A, DIDO1, SAP130, MON2, MRPL17, VPS54, GATB, UQCRQ, RABL3, VPS16, STOML2, MRPL11, HMGN1, GET1, CMC1, LENG8, XRCC2, MRPL48, USP18,
PET117, COX10, GFM1, PPIH, EIPR1, CYC1, EARS2, FARS2, COQ3, MRPL28, MMGT1, LSM12, RCC1L, C1QBP, NSMCE2, MRPL16, SNRPA, PNKP, ATP5MG, CHD8, MRPS28, TSFM, TIMMDC1, KCND3, PC,
COA5, NDUFV2, EMC1, WDR4, RBM10, C1D, TUBD1, IBA57, MRPL46, RBM15, UBA6, NDUFS3, CCNC, PDSS1, NDUFA8, MRPS18B, MRPS2, VPS53, MRPL9, GTPBP10, MRPS6, NAA30, PPP4R3A, HAPLN2, NDUFAF5,
ELOF1, ABHD15, CXXC1

Gene set: CHLA-10
